Relations of Homo sapiens GCSAML in curated interaction databases, through Pathway Commons

GCSAML interacts with EAF1 (IntAct/BioGRID) [PMID 32296183]; EIF1AD (IntAct/BioGRID) [PMID 32296183]; FAM90A1 (IntAct/BioGRID) [PMID 32296183]; MARS2 (BioGRID) [PMID 33961781]; NTAQ1 (IntAct/BioGRID) [PMID 32296183]; PLXDC2 (BioGRID) [PMID 33961781]; PRKAB2 (IntAct/BioGRID) [PMID 32296183]; SASS6 (BioGRID) [PMID 33961781]; SPAG9 (BioGRID) [PMID 33961781]; STAMBPL1 (IntAct/BioGRID) [PMID 32296183]; UBL5 (IntAct/BioGRID) [PMID 32296183]; ZMYM6 (BioGRID) [PMID 33961781].